Organism: Homo sapiens
Source: miEAA, NPInter precursor

microRNAs (1):
- hsa-mir-150

microRNA set: RP4-584D14.5
